# ATF3 (activating transcription factor 3)

Organism: Homo sapiens
Source: ChEA3 tissue library, other lower GI
Content: genes co-expressed with the factor in samples of this tissue

Co-expressed genes (300):
NR4A1, FOSB, NR4A3, CSRNP1, ZFP36, KLF2, TRIB1, PER1, DUSP1, JUNB, CCN1, EGR1, CH507-42P11.8, JUND, PPP1R15A, GEM, CTSG, C11orf96, ITIH5, EGR2, EGR3, BTG2, CXCL2, DPT, LMNA,
RP11-96J15.1, KLF4, NFKBIA, RCAN1, RTP5, TPSAB1, DUSP5, PDLIM3, CMA1, HDC, TNFAIP3, HBEGF, CEBPD, DUSP8, SMYD1, MAP3K14, HSPB8, NR4A2, APOLD1, HAS1, IRF1, WNT9A, CNGA3, BHLHE40, GPR17,
PLXNB3, RPL6P5, GALR2, MAFK, IQCJ-SCHIP1, RP11-761N21.2, KDM6B, CPA3, FOS, NFATC1, HES4, NFKB2, RNF122, TPPP, MAS1LP1, DNM1P28, MAS1L, SLC8A2, CCN2, SOCS3, ADCYAP1, JUN, FGF16, RGS1, MAFF,
HMCN2, PRIMA1, TDRD10, RTL3, NTM, PLN, DDX3Y, KCNQ4, BCL3, AOC3, MIDN, SIK1, KDM5D, MYH11, PIM1, RHOB, CRY2, SLC25A25, CSF1, EBF2, RBPMS2, PCP4L1, TNXB, AC234582.2, ITPKB,
RPL30P4, GADD45B, IL4R, NPIPA3, RP4-641G12.4, OR2B11, IER3, ASB2, BOC, C1QTNF3, TBC1D3K, ZC3H12A, EMP1, SEMA3B, NPAS4, PLIN4, CCL2, RP11-64B16.2, AC255361.1, ITGA7, KLF6, MRGPRD, MMP19, ZNF331, TP53INP2,
ICAM1, NTSR1, USP9YP2, ARHGAP4, CEBPB, MMP23A, CSRP1, ACKR3, CASQ2, SACK1D, SELE, NFASC, CES5A, RP11-438L7.3, C7, SLC29A1, CYTH1, DES, HOXC8, PKD1P1, EHBP1L1, PRSS56, MIDEAS, OR10V1, SPEG,
RPL7P55, SMPX, CYCSP39, MICAL3, IER2, NEDD9, CNN1, PI16, CCL21, TPSB2, IL10RA, PGM5, RPL23AP93, GPR31, IRF2BPL, DEFA4, EEF1DP5, AC010492.4, CCL4L2, IRF8, PIM3, CCDC69, TSPAN18, ACHE, LILRB5,
DEFA5, LIMS2, METRNL, NFKBIZ, RP11-641D5.1, FCER2, UBA7, CCL11, TPM1, PPIAP9, KCNA1, NFKBID, TAGLN, RASSF5, TAMALIN, NPTX1, ADAMTS14, PPP1R10, VEGFD, RALGDS, SERPINB1, ACACB, GAS7, TNXA, MEOX1,
CD74, ATP1A2, IGHD, DPEP1, PXDC1, MAP3K8, TSPAN11, SLC25A47P1, SPEM2, AC092646.1, CSF1R, ARC, PRG3, CEBPE, JDP2, MAPK4, IL32, MFAP5, FHL1, CHMP1B, WNT11, PLCB2, EFHD2, CPXM2, TSPAN2,
ACE, CXCL3, HMX1, TNK2, TNFAIP6, PPP1R16B, HOXC6, ABHD17A, AP001331.1, ACTG2, MMP23B, SIPA1, SIGLEC1, CD34, PCSK7, AQP1, THBS4, PTGS2, TUBB2A, FOSL1, DUSP2, VSIR, DMPK, CD79A, MCAM,
PDE1B, NGFR, DPYSL3, TMC8, MIB2, RPL36AP51, SLC7A9, PLEKHG4, GSN, IGSF9B, DCANP1, CCDC80, RP4-640E24.1, GATA1, HLA-E, CAMK2G, CCDC9B, MICALL2, CD209, CNN2P2, ZSCAN18, GUCA2A, CH17-224D4.2, MCF2L, CD19,
PTGIS, GOLGA6L11P, DEFA6, MXD1, TTC24, FAM193B, SPRR2F, LDHAP4, ETS2, LTB, RP11-834C11.12, RP11-309L24.6, SRF, SORBS1, TINAGL1, HLA-DPA1, KRT28, INPP5D, PTGER4, CLDN7, BNIP5, DNASE1, DCLK1, YBX2, CLEC10A
